Organism: Rattus norvegicus
Source: Gene Ontology annotations
Aspect: biological process
Evidence codes: IEA electronic annotation; ISO sequence orthology; ISS sequence or structural similarity

Genes annotated directly (1):
- Acmsd (aminocarboxymuconate semialdehyde decarboxylase): involved in, ISS; IEA; ISO

GO term: negative regulation of quinolinate biosynthetic process
Any process that stops, prevents or reduces the frequency, rate or extent of quinolinate biosynthetic process.
Identifier: GO:1904985
Synonyms: down regulation of quinolinate anabolism; down regulation of quinolinate biosynthesis; down regulation of quinolinate biosynthetic process; down regulation of quinolinate formation; down regulation of quinolinate synthesis; down-regulation of quinolinate anabolism
Parent terms: is a negative regulation of biosynthetic process; is a negative regulation of small molecule metabolic process; is a regulation of quinolinate biosynthetic process
Regulates: negatively regulates quinolinate biosynthetic process
